# delayed exit from meiosis

Organism: Schizosaccharomyces pombe
Source: PomBase single-locus phenotype annotations

A cellular process phenotype in which exit from meiosis begins later than normal.

Genes whose perturbation gives this phenotype (4):
- fzr3 (meiotic fizzy-related APC coactivator Fzr3): fzr3delta (deletion, microscopy) PMID:21389117
- fzr2 (meiotic fizzy-related APC coactivator Fzr2): fzr2delta (deletion, microscopy) PMID:21389117
- ump1 (proteasome maturation factor Ump1): ump1-ts (partial_amino_acid_deletion, Not assayed or wild type, microscopy) PMID:39473973
- srw1 (substrate-specific mitotic G1 APC coactivator Srw1/Ste9): srw1+ (wild_type, Knockdown, microscopy) PMID:21389117

Identifier: FYPO:0005382
Synonyms: delayed exit from meiosis II; delayed exit from meiotic nuclear division
Parent terms: is a abnormal meiotic cell cycle process
